GO0005243 gap junction channel activity
Rattus norvegicus, miEAA, miRWalk GO mature

microRNAs (1):
rno-miR-1-3p
